# L-leucine biosynthetic process

Organism: Arabidopsis thaliana
Source: Gene Ontology annotations
Aspect: biological process
Evidence codes: IBA biological aspect of ancestor; IDA direct assay; IEA electronic annotation; IGI genetic interaction; IMP mutant phenotype; TAS traceable author statement

The chemical reactions and pathways resulting in the formation of L-leucine, 2-amino-4-methylpentanoic acid.

Genes annotated directly (10):
- IMS2 (2-isopropylmalate synthase 2): acts upstream of or within, TAS PMID:12432038
- IPMI2 (isopropylmalate isomerase 2): involved in, IBA; IEA
- AT2G43090 (Aconitase/3-isopropylmalate dehydratase protein): acts upstream of or within, IMP PMID:24608865 | involved in, IMP PMID:20663849; IBA; IEA
- IMD2 (isopropylmalate dehydrogenase 2): involved in, IDA PMID:15849421; IDA PMID:20840499; IMP PMID:20840499; IMP PMID:21697089; 2 more
- IMS1 (2-isopropylmalate synthase 1): acts upstream of or within, IDA PMID:17189332; IGI with MAML-4 PMID:28522547 | involved in, IEA; IBA
- IMD3 (isopropylmalate dehydrogenase 3): involved in, IDA PMID:15849421; IDA PMID:20840499; IMP PMID:21697089; IEA; 1 more
- MAM1 (methylthioalkylmalate synthase 1): involved in, IBA
- IPMI1 (isopropylmalate isomerase 1): involved in, IBA; IEA
- IMD1 (isopropylmalate dehydrogenase 1): involved in, IDA PMID:15849421; IMP PMID:19674406; IDA PMID:20840499; IMP PMID:20840499; 2 more
- MAML-4 (methylthioalkylmalate synthase-like 4): acts upstream of or within, IDA PMID:17189332; IMP PMID:28522547 | involved in, IEA; IBA

Genes annotated directly: involved in, IEA (6):
- AT1G50110 (D-aminoacid aminotransferase-like PLP-dependent enzymes superfamily protein)
- AT1G80555 (Isocitrate/isopropylmalate dehydrogenase family protein)
- ATBCAT-5 (branched-chain amino acid aminotransferase 5 / branched-chain amino acid transaminase 5 (BCAT5))
- BCAT-2 (branched-chain amino acid transaminase 2)
- BCAT3 (branched-chain aminotransferase 3)
- IIL1 (isopropyl malate isomerase large subunit 1)

Identifier: GO:0009098
Synonyms: L-leucine anabolism; L-leucine biosynthesis; L-leucine formation; L-leucine synthesis
Parent terms: is a L-leucine metabolic process; is a pyruvate family amino acid biosynthetic process; is a branched-chain amino acid biosynthetic process
